ZNF821 human tf ARCHS4 coexpression
Homo sapiens, Enrichr library ARCHS4 TFs Coexp

Set type: genes whose expression correlates most with the named gene across public RNA-seq samples
Resource: http://amp.pharm.mssm.edu/archs4

Genes (299):
FSD1, YWHAQ, GSTA4, ST8SIA2, DPYSL4, ARK2C, ENOX1, MAP2, KCTD7, PHYHIPL, KCTD13, MYT1L, DISP3, IP6K2, FAM241B, TMEM35A, NUDT10, RUFY2, CCDC28B, KIFAP3, REEP1, MAGED2, MORN4, CD200, TMEM59L,
LRRTM2, GNG3, ATP6V0E2, MPP3, ZNF536, RGMB, SETBP1, RTN1, ELAVL4, CTNNA2, PRRT2, TMSB15A, DLX5, PRPSAP2, TUBB, NDFIP1, THAP2, KBTBD6, GPRASP2, RP11-927P21.8, BTF3L4, TUBAP2, CEP170P1, KIF21B, SLITRK1,
UBQLN2, PPFIA2, CELF5, TRIM2, APLP1, PCBP4, TTC9B, SERINC1, MAGEH1, RCN2, ZIC4, PODXL2, FAM171A2, MAGEF1, TSPYL4, PNMA1, TUBB3, DCC, ZC2HC1A, RAB2A, PSPHP1, FAM229B, LY6H, NACAD, ACTG1,
NGRN, TUBB2BP1, PBX3, MYO16, PFN2, DYNC1I2, PIK3R3, USP11, CRABP1, ZNF627, ING4, ARMH4, NKAIN4, WSB1, LRRC55, MAGED4B, BEX1, TUBA1A, PPP2R1A, PCDHB2, TRO, CACNB3, TSPAN3, AASDHPPT, NOVA1,
ACTR10, KIF3C, WDR47, LUC7L, FAXC, CSRNP3, NUDT11, MOAP1, REM2, NOL4L, RUFY3, GDAP1, TBCB, MAGED4, DRAXIN, ANKS1B, NCAN, INA, POU3F3, KIF3A, APBB1, MARCHF5, HMGN1, RBFOX2, EFNA3,
EID1, ERV3-1, NT5C3B, CPT1C, SCN3A, HSD11B1L, MAP6, NSD3, PHF21B, TTC3, RP11-17M15.2, BTBD17, RALGPS1, TAGLN3, CXADR, RAB3A, MARCKSL1, CACFD1, NREP, CAMLG, RAB33A, GABARAPL2, NIPSNAP1, BLCAP, C18orf32,
GABRA3, CDK5R1, CRMP1, SVOP, GET1, STMN1, FZD3, CRIP2, PRR36, CEP170, ZNF737, CELF3, MATCAP1, UCHL1, DTD1, DNER, GABRB3, ATCAY, PAK5, IQCK, WASF1, DLX2, PAFAH1B3, H3-3A, BSCL2,
NARF, ACTL6B, PCSK1N, HSDL1, RP11-208G20.2, NOL4, TRIM36, DENND6B, RTL8C, KLHL9, PAIP2, KIFBP, ISLR2, FEZ1, SARAF, MAP1B, DMRTC1, SEC61A2, STOX2, TCEAL7, RTN3, SERP2, PJA1, TUBB2A, HCN3,
SLIT1, ATXN10, CNTFR, CTB-50E14.5, ZCCHC12, BEX2, PDE6D, GDI1, ATP6V1G2, ATAT1, STMN2, DNAL4, LDOC1, OAZ2, RP11-447H19.1, DBN1, NCAM1, BMERB1, RTL5, GDAP1L1, ACTR1A, PKIA, DLX6, EPHB1, MRFAP1,
IGSF21, TUBB2B, SMARCB1, ELAVL2, CCDC184, RBM4B, DPYSL5, REEP2, CSDC2, ATL1, B4GAT1, PNMA8A, BRD3, NSG2, SYT11, NRXN3, SRGAP3, IGFBPL1, TLCD3B, KLC1, TERF2IP, ACOT7, TSC22D1, GPC2, ARMCX3,
DPF1, POU3F4, JPT1, LHX5, NUP93, RP11-403B2.10, APBA2, PLPPR2, EIF1B, ROBO1, BEX4, RHBDD2, AP3B2, MAPK8, STX12, DCTN2, ZFYVE27, VPS72, GNG4, FNBP1L, STMN4, KMT2E, TCAF1, AC007560.1, TMEM198,
MAPK10, MACROH2A2, CDH2, DPYSL3, ATF7IP, GNG2, TMEM169, HDAC2, KIF5C, SEPTIN3, SP9, MAGED1, NAP1L3, SOX11, DDAH2, SCN3B, NLGN3, FXYD6, ENO2, ANKRD46, BEND5, RP11-599B13.6, KLHL7, GCK
